Organism: Homo sapiens
Source: Enrichr library CellMarker Augmented 2021
Set type: marker genes of a cell type
Resource: http://biocc.hrbmu.edu.cn/CellMarker/

Genes (99):
- ACTL6B (actin like 6B)
- ADGRA1 (adhesion G protein-coupled receptor A1)
- AMER2 (APC membrane recruitment protein 2)
- ASTN1 (astrotactin 1)
- ATCAY (ATCAY kinesin light chain interacting caytaxin)
- ATP1B2 (ATPase Na+/K+ transporting subunit beta 2)
- ATP2B3 (ATPase plasma membrane Ca2+ transporting 3)
- BSN (bassoon presynaptic cytomatrix protein)
- C11orf87 (chromosome 11 open reading frame 87)
- CA10 (carbonic anhydrase 10 (inactive))
- CACNA1B (calcium voltage-gated channel subunit alpha1 B)
- CACNG3 (calcium voltage-gated channel auxiliary subunit gamma 3)
- CADM2 (cell adhesion molecule 2)
- CAMK2A (calcium/calmodulin dependent protein kinase II alpha)
- CDH22 (cadherin 22)
- CDK5R2 (cyclin dependent kinase 5 regulatory subunit 2)
- CELF3 (CUGBP Elav-like family member 3)
- CELF4 (CUGBP Elav-like family member 4)
- CELF5 (CUGBP Elav-like family member 5)
- CHRNA4 (cholinergic receptor nicotinic alpha 4 subunit)
- CLVS2 (clavesin 2)
- CNTN2 (contactin 2)
- CPLX2 (complexin 2)
- CRHR1 (corticotropin releasing hormone receptor 1)
- CTNNA2 (catenin alpha 2)
- DIRAS2 (DIRAS family GTPase 2)
- ELAVL3 (ELAV like RNA binding protein 3)
- ELAVL4 (ELAV like RNA binding protein 4)
- GABRA1 (gamma-aminobutyric acid type A receptor subunit alpha1)
- GABRG1 (gamma-aminobutyric acid type A receptor subunit gamma1)
- GABRG2 (gamma-aminobutyric acid type A receptor subunit gamma2)
- GAD2 (glutamate decarboxylase 2)
- GDAP1L1 (ganglioside induced differentiation associated protein 1 like 1)
- GNG3 (G protein subunit gamma 3)
- GRIA2 (glutamate ionotropic receptor AMPA type subunit 2)
- GRIA4 (glutamate ionotropic receptor AMPA type subunit 4)
- GRM1 (glutamate metabotropic receptor 1)
- GRM3 (glutamate metabotropic receptor 3)
- GRM5 (glutamate metabotropic receptor 5)
- HCN1 (hyperpolarization activated cyclic nucleotide gated potassium channel 1)
- HPCA (hippocalcin)
- HTR5A (5-hydroxytryptamine receptor 5A)
- KCNC1 (potassium voltage-gated channel subfamily C member 1)
- KCNC2 (potassium voltage-gated channel subfamily C member 2)
- KCNJ9 (potassium inwardly rectifying channel subfamily J member 9)
- KCNQ2 (potassium voltage-gated channel subfamily Q member 2)
- KIF5A (kinesin family member 5A)
- LY6H (lymphocyte antigen 6 family member H)
- MMD2 (monocyte to macrophage differentiation associated 2)
- NAPB (NSF attachment protein beta)
- NCAN (neurocan)
- NEUROD6 (neuronal differentiation 6)
- NGB (neuroglobin)
- NRXN1 (neurexin 1)
- NXPH1 (neurexophilin 1)
- OLFM3 (olfactomedin 3)
- OPCML (opioid binding protein/cell adhesion molecule like)
- PABPC1L2B (poly(A) binding protein cytoplasmic 1 like 2B)
- PAK5 (p21 (RAC1) activated kinase 5)
- PSD2 (pleckstrin and Sec7 domain containing 2)
- PTPN5 (protein tyrosine phosphatase non-receptor type 5)
- RAB3C (RAB3C, member RAS oncogene family)
- RALYL (RALY RNA binding protein like)
- RBFOX1 (RNA binding fox-1 homolog 1)
- RGS8 (regulator of G protein signaling 8)
- RIT2 (Ras like without CAAX 2)
- SCG3 (secretogranin III)
- SCN3B (sodium voltage-gated channel beta subunit 3)
- SCRT1 (scratch family transcriptional repressor 1)
- SHISA7 (shisa family member 7)
- SLC12A5 (solute carrier family 12 member 5)
- SLC17A6 (solute carrier family 17 member 6)
- SLC17A7 (solute carrier family 17 member 7)
- SLC32A1 (solute carrier family 32 member 1)
- SLC8A2 (solute carrier family 8 member A2)
- SLITRK1 (SLIT and NTRK like family member 1)
- SNAP25 (synaptosome associated protein 25)
- SNAP91 (synaptosome associated protein 91)
- SNCB (synuclein beta)
- SRRM4 (serine/arginine repetitive matrix 4)
- ST8SIA3 (ST8 alpha-N-acetyl-neuraminide alpha-2,8-sialyltransferase 3)
- STMN2 (stathmin 2)
- STMN4 (stathmin 4)
- SVOP (SV2 related protein)
- SYNPR (synaptoporin)
- SYP (synaptophysin)
- SYT4 (synaptotagmin 4)
- TBR1 (T-box brain transcription factor 1)
- TCEAL5 (transcription elongation factor A like 5)
- TCEAL6 (transcription elongation factor A like 6)
- TMEM151B (transmembrane protein 151B)
- TMEM196 (transmembrane protein 196)
- TNR (tenascin R)
- UNC13A (unc-13 homolog A)
- UNC79 (unc-79 subunit of NALCN channel complex)
- VSTM2A (V-set and transmembrane domain containing 2A)
- VSTM2B (V-set and transmembrane domain containing 2B)
- VWC2L (von Willebrand factor C domain containing 2 like)
- ZDHHC22 (zDHHC palmitoyltransferase 22)

Gene set: Glutamatergic neuron:Brain
